# E2F2 (E2F transcription factor 2)

Organism: Homo sapiens
Source: LncTarD

Positively regulated targets (1):
- PRR34-AS1 (PRR34 antisense RNA 1): Hepatocellular carcinoma, transcriptional regulation, cell proliferation(+);cell invasion(+);cell migration(+);epithelial to mesenchymal transition(+);cell growth(+); PMID 34168917
